# response to endoplasmic reticulum stress

Organism: Gallus gallus
Source: Gene Ontology annotations
Aspect: biological process
Evidence codes: IBA biological aspect of ancestor; IEA electronic annotation; ISS sequence or structural similarity

Any process that results in a change in state or activity of a cell (in terms of movement, secretion, enzyme production, gene expression, etc.) as a result of a stress acting at the endoplasmic reticulum. ER stress usually results from the accumulation of unfolded or misfolded proteins in the ER lumen.

Genes annotated directly (6):
- EIF2S1 (eukaryotic translation initiation factor 2 subunit alpha): involved in, IEA; ISS
- P4HB (prolyl 4-hydroxylase subunit beta): involved in, IBA; IEA
- TMEM259 (transmembrane protein 259): involved in, IBA; IEA
- UBA5 (ubiquitin like modifier activating enzyme 5): involved in, ISS
- UFL1 (UFM1 specific ligase 1): involved in, IBA; IEA; ISS
- UFM1 (ubiquitin fold modifier 1): involved in, IBA; IEA; ISS

Genes annotated directly: involved in, IBA (7):
- THBS4 (thrombospondin 4)
- PDIA3 (protein disulfide isomerase family A member 3)
- PDIA4 (protein disulfide isomerase family A member 4)
- TMEM258 (transmembrane protein 258)
- LOC107048995 (endoplasmic reticulum resident protein 27-like)
- PDIA6 (protein disulfide isomerase family A member 6)
- PDIA2 (protein disulfide isomerase family A member 2)

Genes annotated directly: involved in, IEA (36):
A0A8V1A7Z6, ATF4, ATF6B, CDK5RAP3, CEBPB, CFTR, CREB3L3, DDRGK1, DNAJC10, EIF2AK3, EIF2B5, ERN1, ERN2, ERO1A, ERP44, FAM129A, FICD, GORASP2, JUN, MAP3K5, MBTPS2, NCK1, NFE2L2, NOD1, NRBF2,
PARK2, PIK3R1, PIK3R2, PTPN1, QRICH1, RASGRF1, RASGRF2, SEC16A, UBQLN1, USP19, WFS1

Further genes annotated to more specific terms (95):
FOXRED2 RNF103 LOC107050103 TRIM25 ITPR1 TMUB1 BCAP29 MAN1A2 CALR3 CREB3L4 CALR ERO1B TMEM117 GET4 TMCO1 AATF PSMC6 EDEM3 CANX FAF2 NPLOC4 ATP2A3 RHBDD1 DERL2 PARP16
ASB11 STUB1 RNF145 APAF1 SESN2 EDEM2 TBL2 CLGN MAN1B1 MAN1A1 UBE2J2 DERL3 STT3B AMFR SELENOK TMEM129 TMEM67 ATG10 RTCB TMTC4 UFD1 SELENOS ERLEC1 BAK1 PARP8
CHAC1 XBP1 PARP6 TOR1A DAB2IP UBE2J1 SERP1 HM13 BHLHA15 ECPAS SEL1L TMBIM4 A0A8V0ZH27 ERLIN2 EIF4G1 UBE2G2 YOD1 UBE4A HERPUD2 DNAJC3 RPAP2 FAF1 AUP1 DNAJB12 UBXN4
RNF7 SPATA5L1 JKAMP VCP SIRT1 BRSK1 RNF139 UBXN6 HERPUD1 HSP90B1 FBXO2 ANKZF1 EDEM1 ZBTB8OS A0A8V0XAP5 UBE4B VAPB MAN1C1 HSPA5 RNF5

Identifier: GO:0034976
Synonyms: cellular response to endoplasmic reticulum stress; ER stress response; response to ER stress
Parent terms: is a cellular response to stress
Child terms with annotated genes: ER overload response (4); endoplasmic reticulum unfolded protein response (42); regulation of translation in response to endoplasmic reticulum stress (5); ERAD pathway (66); intrinsic apoptotic signaling pathway in response to endoplasmic reticulum stress (17)
